Set: LINC01683
Species: Homo sapiens
Database: Enrichr library lncHUB lncRNA Co-Expression
Set type: genes whose expression correlates most with the named gene across public RNA-seq samples
Resource: https://amp.pharm.mssm.edu/lnchub/

Genes (100):
USP17L23, ZNF534, ERCC6L, NANOS3, PHC1, MYBL2, CLEC4D, KHDC3L, TET1, PTCH2, REDIC1, RBMXL2, DMRT1, IGF2BP1, NR6A1, FAM222B, WDHD1, IQCF1, C19orf85, ZAN, OR10C1, ZFP42, POU5F1, TRIML2, ANHX,
PRR23A, CPEB1, NANOG, ZNF676, ZBTB39, ZNF705D, GDPD4, HERC5, BEND3, DND1, TCL1B, POU5F1B, UNG, KLRG2, PIWIL2, OOEP, ALPL, OR7E24, RAB15, RPL10L, MSH2, ZNF492, ZNF729, CDC25A, TPTE,
VRTN, L1TD1, HELLS, ZNF98, SOWAHD, PIM2, DDX4, DCAF4L2, ERVW-1, RBMXL3, USP17L18, AEN, HDGFL1, DPPA5, M6PR, ZNF723, ZNF578, SALL4, OR8U3, TUBB8B, WNT8A, GIP, SPMIP9, ZNF490, GPHA2,
FOXI3, USP17L5, C13orf42, PHTF2, ZNF716, SLC66A3, VENTX, TUBB8, ZNF99, NLRP9, TBPL2, HYAL4, UTF1, SPATA22, MKRN1, DDX43, SOCS4, USP17L26, NANOGP8, HIC2, UBAP2, RNF17, TRIM71, USP6, LUZP4
